Organism: Homo sapiens
Source: GTRD 20.06
Method: at least one ChIP-seq meta-cluster of the factor in the promoter, -1000 to +100 bp from the transcription start site

Bound genes (170):
IFI16, SRBD1, RN7SKP9, WDR86-AS1, NF1, ATF7IP, LOC105371734, NRXN2, PTK2, B4GALT4, ENSG00000279507, AC104389.5, TSPAN14, ZNF451, BTN3A1, ENSG00000225885, TRAPPC3L, VPS8, LINC00607, RPL17P2, MANF, IL16, UBR1, CTSS, TRMT61B,
ENSG00000224604, SLC25A46, UTP20, RIPOR2, AC090957.1, NIBAN1, TBL1XR1, ENSG00000188223, ENSG00000269181, LERFS, SLC25A29, LINC02404, GRAMD2B, LINC00652, ENSG00000261884, TRBV6-5, AKAP13, IGHV3-35, ENSG00000236307, ARHGAP26, C2CD3, CPEB3, LOC124902827, TNRC6B, UMOD,
Metazoa_SRP, DESI1, TMBIM1, ENSG00000271269, AL450468.1, ENSG00000237298, ARL14EP, SUFU, RPL9P24, MIR5194, WEE1, LPCAT2, MTSS1, C12orf74, OR2W3, PTPRO, CFAP418, PARAIL, LOC124900352, RNU1-62P, BCDIN3D, AL122034.1, CNTNAP2, Y_RNA, SLC9A9,
ORC2, AL137856.1, TBC1D1, LOC105371757, SEMA6A, ABRACL, RSBN1, PPME1, INPP5D, PARP8, CCDC186, KAT7, ENSG00000257489, TLR3, CHSY1, ADAM33, ENSG00000259288, ERICH3, ENSG00000245261, CDK7, PCF11, TTLL5, ENSG00000262352, MTHFD1L, SNX5,
ENSG00000239736, RSL24D1, CEP128, ALPK1, AF127936.1, CD28, ENSG00000234663, RPS19BP1, SUOX, REV3L, YARS1, PRDM1, CHMP1B, NAV1, TRIM34, SNX25P1, VMP1, MIR4437, AC010273.2, CNTRL, JMJD1C, PSMB10, ENSG00000255144, KLHL6, MRTFA,
LNCATV, PRKACB, CALCOCO2, AC133961.1, MTCO3P47, LILRB1, BUB1B, PSENEN, ENSG00000183308, PLAAT2, SDCBP2-AS1, IFNG-AS1, IGF2BP2, DLG1, U2AF1L4, AC092611.2, KDM2A, IQCF2, FAM117A, LCDR, LINC01259, ENSG00000267120, AC093915.1, SINHCAF, RNF7,
LINC02642, ACTR6, ENSG00000233730, CDC14A, ST3GAL1, GRM7, ENSG00000182109, HROB, LINC01825, ATP5MJ, C1orf74, ENTPD6, ESRRG, SRPK2, NUGGC, SERPINI1, LZTFL1, AP002358.1, POU2F1, AC096577.1

Factor: TERF2 (telomeric repeat binding factor 2)
